# 1-phosphatidylinositol-4-phosphate 3-kinase activity

Organism: Gallus gallus
Source: Gene Ontology annotations
Aspect: molecular function
Evidence codes: IBA biological aspect of ancestor; IEA electronic annotation

Catalysis of the reaction: a 1-phosphatidyl-1D-myo-inositol 4-phosphate + ATP = a 1-phosphatidyl-1D-myo-inositol 3,4-bisphosphate + ADP + H+.

Genes annotated directly (5):
- PIK3CG (phosphatidylinositol-4,5-bisphosphate 3-kinase catalytic subunit gamma): enables, IEA
- PIK3C2G (phosphatidylinositol-4-phosphate 3-kinase catalytic subunit type 2 gamma): enables, IEA; IBA
- PIK3C2B (phosphatidylinositol-4-phosphate 3-kinase catalytic subunit type 2 beta): enables, IEA; IBA
- PIK3C2A (phosphatidylinositol-4-phosphate 3-kinase catalytic subunit type 2 alpha): enables, IEA; IBA
- PIK3CD (phosphatidylinositol-4,5-bisphosphate 3-kinase catalytic subunit delta): enables, IBA

Identifier: GO:0035005
Synonyms: phosphatidylinositol-4-phosphate 3-kinase activity
Parent terms: is a phosphatidylinositol kinase activity
